heme A biosynthetic process
Schizosaccharomyces pombe, Gene Ontology annotations

The chemical reactions and pathways resulting in the formation of heme A, a derivative of heme found in cytochrome aa3.

Identifier: GO:0006784
Synonyms: haem A biosynthesis; haem A biosynthetic process; heme A anabolism; heme A biosynthesis; heme A formation; heme A synthesis
Parent terms: is a heme biosynthetic process
Aspect: biological process
Evidence codes: IBA biological aspect of ancestor; IEA electronic annotation; IMP mutant phenotype

Genes annotated directly (2):
- cox10 (protoheme IX farnesyltransferase): involved in, IMP PMID:11248251; IBA; IEA
- etp1 (monooxygenase-ferredoxin fusion protein): involved in, IMP PMID:11248251; IEA; IBA
